Gene list: regulation of mechanosensory behavior (GO:1905790)
Species: Caenorhabditis elegans
Database: WormEnrichr library GO Biological Process AutoRIF Predicted zscore
Set type: genes predicted for the term from their co-expression with genes already linked to it

Genes (200):
ncx-4, F54G2.1, cka-2, tag-180, cdka-1, pll-1, gar-3, nep-11, unc-46, snt-1, nrx-1, ilcr-1, unc-18, T28D6.5, nhr-1, unc-25, eat-4, nlp-99, glr-1, cmk-1, nep-21, F54E4.3, T06F4.1, pgal-1, gpr-158,
rab-37, C34B4.3, npr-2, apt-9, gar-2, tpan-1, aat-5, T06G6.3, unc-1, unc-103, nep-26, K05F1.6, unc-58, F10E7.9, saeg-1, gar-1, nlp-21, unc-17, sad-1, F28E10.1, cal-4, kin-1, unc-14, sol-1, clh-2,
unc-47, rgs-6, cle-1, unc-104, glr-5, clip-1, dmsr-1, pitp-1, prhg-1, rbf-1, T12A7.2, unc-43, srsy-2, ser-2, marc-5, Y106G6G.2, ZC581.9, syd-1, H01G02.3, nssp-70, cha-1, cah-2, twk-17, unc-36, tyra-3,
unc-9, mec-7, sipa-1, znf-474, seb-3, tom-1, aex-3, nrsn-1, mec-9, lgc-46, dmsr-7, W05H12.1, mec-1, dop-3, mgl-3, lim-9, nlp-14, npr-29, lge-1, kcnl-1, ntc-1, mpz-1, DH11.5, sbt-1, unc-13,
sng-1, gbb-2, shk-1, dop-5, pdf-1, lron-5, Y42A5A.1, unc-10, unc-41, acy-1, abts-3, snt-4, C26D10.6, npr-16, flp-27, F20D6.8, twk-43, C29H12.6, glc-3, kin-29, ZK265.7, lgc-58, cutl-15, ckr-2, flp-1,
npr-18, scd-2, madd-4, jnk-1, F31E3.2, qui-1, egl-21, shl-1, cab-1, H10E21.5, mfsd-6, tmem-132, C06E7.2, lgc-39, avr-14, tig-2, K02F2.5, lgc-4, sue-1, mec-17, pde-4, klu-1, Y6B3B.7, inx-1, K09E4.4,
plc-1, dop-2, unc-80, acy-2, cest-19, nca-2, ubc-17, slo-2, flp-9, cpna-5, dgk-5, rab-3, amt-3, pdfr-1, che-12, unc-77, ilys-4, lgc-56, T13H5.1, F21C10.3, inpp-1, pde-1, F21D12.3, rga-6, snet-1,
arcp-1, pghm-1, Y73F8A.5, jip-1, trk-1, kvs-1, T27A10.2, frm-8, ida-1, ccb-1, sto-2, exp-2, arrd-17, sphr-1, tbc-16, gnrr-4, flp-18, unc-79, cah-6, dat-1, unc-2, mec-18, cho-1, lgc-38, nanp-1
